# Pluripotent Stem cell:Embryo

Organism: Homo sapiens
Source: Enrichr library CellMarker Augmented 2021
Set type: marker genes of a cell type
Resource: http://biocc.hrbmu.edu.cn/CellMarker/

Genes (93):
FGF19 CYYR1 B3GALT5 C1orf94 GPC4 UCMA DPPA2 EPHX3 DPPA3 TCN2 FZD5 PAK1 ARAP3 CLDN10 DNMT3B FGF4 PODXL ALPK3 NODAL CDX4 ITLN2 CRIPTO PRDM14 SOX13 TEK
NANOG DPPA4 UGT3A2 CRYGEP L1TD1 OTX2 MFSD6L LIN28A GUCA1A SCGB3A2 FUT4 GABRP HES3 CTBP2 CD177 LRRN1 SYT2 NR6A1 RBPMS RARRES2 KLHDC7A FOXA3 LEFTY1 CHST4 NANOGP8
CLDN6 ALPL CD24 COL18A1 NMRK2 CFAP95 KDR ZIC3 SEMA6A TCF7L2 LEFTY2 ZSCAN10 CCKBR CER1 SEMG1 DPPA5 PHC1 FBN3 CYP2S1 SALL4 PROM1 TERF1 OR52A1 DCAF12L1 POU5F1
SYT6 TRIM71 FOXI2 UTF1 TCF7L1 ECEL1P1 LRRK1 SFRP2 ABHD12B VRTN MYCN NSUN7 HHLA1 VN1R51P TMEM92 GDF3 SLC7A3 ARHGEF40
